Organism: Homo sapiens
Source: Gene Ontology annotations
Aspect: molecular function
Evidence codes: IDA direct assay; IEA electronic annotation; ISS sequence or structural similarity

Genes annotated directly (3):
- G2E3: enables, IDA (part of heterochromatin formation; occurs in pericentric heterochromatin) PMID:41094145
- PHF7 (PHD finger protein 7): enables, ISS; IEA
- UHRF1 (ubiquitin like with PHD and ring finger domains 1): enables, IDA PMID:27595565; IDA PMID:30392931; IEA

GO term: histone H3K14 ubiquitin ligase activity
Catalysis of the transfer of a ubiquitin molecule to histone 3 at the lysine-14 residue.
Identifier: GO:0140851
Synonyms: histone H3-K14 ubiquitin ligase activity; histone ubiquitin ligase activity (H3-K14 specific)
Parent terms: is a histone H3 ubiquitin ligase activity
